# maternal mRNA clearance

Organism: Rattus norvegicus
Source: Gene Ontology annotations
Aspect: biological process
Evidence codes: ISO sequence orthology

The chemical reactions and pathways resulting in the clearance of maternal mRNA transcripts from the zygote as part of the maternal-to-zygote transition in gene expression.

Genes annotated directly (1):
- Lsm14b (LSM family member 14B): involved in, ISO

Identifier: GO:0141065
Synonyms: maternal mRNA degradation; maternal transcript clearance; maternal transcript degradation
Parent terms: is a mRNA catabolic process; part of maternal-to-zygotic transition of gene expression
